PVALB+ MEPE+ Layer 5-6 GABAergic Neuron CL0000617
Homo sapiens, Enrichr library Azimuth Cell Types 2021

Set type: marker genes of a cell type
Resource: https://azimuth.hubmapconsortium.org/

Genes (10):
ANKRD34B, PRKG1, MCTP1, PCDH9, WNT16, MEPE, GALNTL6, PVALB, MYBPC1, CPED1
